Gene set: PSMB9
Species: Homo sapiens
Database: Enrichr library BioPlex 2017
Set type: proteins that physically interact with the named protein or belong to its complex
Resource: http://bioplex.hms.harvard.edu/

Genes (47):
- PSMC5 (proteasome 26S subunit, ATPase 5)
- PSMG1 (proteasome assembly chaperone 1)
- PSMG3 (proteasome assembly chaperone 3)
- PSMA2 (proteasome 20S subunit alpha 2)
- RNF181 (ring finger protein 181)
- PSMD7 (proteasome 26S subunit, non-ATPase 7)
- PSME3IP1 (proteasome activator subunit 3 interacting protein 1)
- PSMD3 (proteasome 26S subunit, non-ATPase 3)
- PSMD13 (proteasome 26S subunit, non-ATPase 13)
- PSMD8 (proteasome 26S subunit, non-ATPase 8)
- PSMA1 (proteasome 20S subunit alpha 1)
- OSER1 (oxidative stress responsive serine rich 1)
- PSMA5 (proteasome 20S subunit alpha 5)
- PSMA3 (proteasome 20S subunit alpha 3)
- PSMB3 (proteasome 20S subunit beta 3)
- PSMC4 (proteasome 26S subunit, ATPase 4)
- PSMD6 (proteasome 26S subunit, non-ATPase 6)
- PSMG4 (proteasome assembly chaperone 4)
- PSMD14 (proteasome 26S subunit, non-ATPase 14)
- PSMF1 (proteasome inhibitor subunit 1)
- PSMA6 (proteasome 20S subunit alpha 6)
- PSMG2 (proteasome assembly chaperone 2)
- PSME2 (proteasome activator subunit 2)
- PSMB5 (proteasome 20S subunit beta 5)
- PSMC2 (proteasome 26S subunit, ATPase 2)
- PSMB4 (proteasome 20S subunit beta 4)
- FBXO7 (F-box protein 7)
- PSME1 (proteasome activator subunit 1)
- PSMB1 (proteasome 20S subunit beta 1)
- PSME4 (proteasome activator subunit 4)
- PSMA8 (proteasome 20S subunit alpha 8)
- PSMB2 (proteasome 20S subunit beta 2)
- PSMD11 (proteasome 26S subunit, non-ATPase 11)
- PSMA7 (proteasome 20S subunit alpha 7)
- PSMC3 (proteasome 26S subunit, ATPase 3)
- PSMC1 (proteasome 26S subunit, ATPase 1)
- PSMD4 (proteasome 26S subunit ubiquitin receptor, non-ATPase 4)
- PSMC6 (proteasome 26S subunit, ATPase 6)
- PSMA4 (proteasome 20S subunit alpha 4)
- CKM (creatine kinase, M-type)
- PSME3 (proteasome activator subunit 3)
- PSMD1 (proteasome 26S subunit, non-ATPase 1)
- PSMD12 (proteasome 26S subunit, non-ATPase 12)
- USP15 (ubiquitin specific peptidase 15)
- PSMB7 (proteasome 20S subunit beta 7)
- PSMD2 (proteasome 26S subunit ubiquitin receptor, non-ATPase 2)
- POMP (proteasome maturation protein)
